Organism: Homo sapiens
Source: ENCODE eCLIP, as collected in the RBP Gene Set Collection v1.0
Content: genes whose RNA carries reproducible eCLIP peaks of the protein in the named cell line

Bound RNAs (336):
JUND, SBNO1, RBM4, TAF1, NUP214, PPP1CB, B3GALT1-AS1, SPC24, VDAC2, MOB1A, PRAME, ALKBH5, GTF2A1, ZBED6, MOB1B, LMBR1, EIF2S3, PIAS1, YIPF2, RPL9, FRMD8, DYRK1A, RPLP0, MALAT1, EZH2,
DDX5, GOLPH3, ARGLU1, EIF4H, RAB5A, NASP, PABPC4, EIF2AK1, MVD, MSMO1, CDKAL1, HNRNPH1, NUDT19, TSC22D2, COX7B, PIK3CB, VCL, PRKCA, LRIG2, LINC02476, PDXK, SARS1, GPI, TFPI, ANAPC7,
FAM178B, RBM14, MBNL1, CCDC26, CELF1, XIST, PURPL, PPP1R15B, SACM1L, UHMK1, PAK2, SLC25A37, YTHDF1, TMED4, NUSAP1, RPS17, BCR, LENG8, ARPC4-TTLL3, MATR3, SSU72, FANCA, ATP13A3, SNHG3, TACC3,
AGO1, STRN3, SENP5, GAPVD1, LRRC61, TOMM20, OIP5-AS1, EEF2, C22orf39, WSB1, RBBP4, CHD1, YARS1, PDE3B, ARPC4, RSL1D1, ABL1, ZMYND8, CAPZA1, RLIM, CPED1, FBXL4, TCF25, PUS1, FASN,
ABO, RHEB, TFRC, HIRA, SNHG32, FDPS, KDM5B, LRPPRC, DCAF6, SRSF2, ACIN1, ZC3H11A, ARL5A, EEF1AKMT2, TARDBP, SRRM1, ANKRD10, BIRC6, CIRBP, CD46, SLC20A1, ADNP, DMTF1, RO60, EPB41,
GART, DHRS3, MFGE8, PRKCB, RBM6, USP48, FANCD2, GOLPH3L, SUMF2, ST3GAL2, GTPBP2, RNF4, RPS23, TET1, CALR, BNIP3L, RIF1, ATAD3B, TMEM165, RBM14-RBM4, CSNK1A1, FAF1, SKP2, PDIA4, WEE1,
ATP5F1A, UBA2, STK26, MAP3K4, EIF3B, PPARD, ZNF207, MPP1, TPTEP1, TRIM59, ZYG11A, MED13, NARF, VWDE, CHP1, HP1BP3, SRRM2, RPRD1B, SETD5, EP400, AKAP9, ESYT2, LIN7C, WDR33, MYO19,
RREB1, RINT1, GAB3, C10orf95-AS1, PMS2P3, DGCR8, DDX3X, TRIM59-IFT80, MLLT10, ZNF280B, CDYL, MTA2, DENND4A, RICTOR, TMEM41B, MTG1, KMT2E, TOP2A, GNL2, TNPO3, NEAT1, CPNE7, CREBBP, PNISR, CDC45,
SMYD3, SYNCRIP, LAMTOR5-AS1, CD164, CDC27, RBM33, TBC1D31, RUBCN, C1orf174, UBE2K, SSBP3, CBX3, BMP2K, UBQLN1, RTN3, PARPBP, IARS1, CEP83, XPO1, PROSER2-AS1, IMMP2L, SNHG16, LDLR, SPDYA, INSIG1,
NAP1L1, PAFAH1B2, ZFAND6, HNRNPR, ZFAS1, WASF2, PFKP, PPP2R5C, MFN1, RAB3GAP1, GIGYF1, UBE2B, BRWD1, TBL1XR1, BLVRB, NUP43, ABHD5, OGA, MARCHF6, ARID3A, KNTC1, PSMD11, SSX1, SSR1, RNU5E-4P,
GARS1, DDX17, ATAD5, PUM2, KPNA6, BRD4, ZCCHC7, CAT, DHX9, CRKL, KIF2C, MSH5-SAPCD1, RCC1, STMP1, CBX5, MDM4, BROX, RPS6KC1, ETNK1, PRPF40A, DGCR2, NUP153, NOL9, MSH5, PDE8A,
UBE2J2, MPZL1, LINC02506, MXD1, FUS, TAL1, SNHG12, MKRN1, FUT1, TMEM50B, HNRNPC, MAT2A, NAP1L4, GOLGA3, GNAS, CHEK1, SRSF3, PRRC2C, VMA21, KMT2C, AIG1, PICALM, ATP6V1A, RCOR1, PSPC1,
SRSF1, TRIM24, WDR43, LUC7L2, G3BP1, VMP1, FBXW2, TNPO2, FMC1-LUC7L2, TXNIP, OGT, NUDT4, ATF2, NDUFV2, HNRNPA2B1, NPLOC4, CCNY, ATP5F1B, KLHL22, POM121C, SAE1, C6orf62, TMEM138, PIM2, HNRNPM,
CTTN, TAPBP, CCNL2, LUC7L, ZNF121, KIF18A, LSM8, MED15, BNIP3, MAPK1, RBM39

RNA-binding protein and cell line: HNRNPC K562
